GABA biosynthetic process
Xenopus tropicalis, Gene Ontology annotations

The chemical reactions and pathways resulting in the formation of gamma-aminobutyric acid (GABA, 4-aminobutyrate), an amino acid which acts as a neurotransmitter in some organisms.

Identifier: GO:0009449
Synonyms: 4-aminobutanoate biosynthesis; 4-aminobutanoate biosynthetic process; 4-aminobutyrate biosynthesis; 4-aminobutyrate biosynthetic process; GABA biosynthesis; gamma-aminobutyric acid anabolism
Parent terms: is a amino acid biosynthetic process; is a non-proteinogenic amino acid biosynthetic process
Aspect: biological process
Evidence codes: IBA biological aspect of ancestor; IEA electronic annotation

Genes annotated directly (3):
- gad1 (glutamate decarboxylase 1): acts upstream of or within, IEA | involved in, IBA
- gad1.2 (glutamate decarboxylase 1 (brain, 67kDa), gene 2): involved in, IBA
- gad2 (glutamate decarboxylase 2): involved in, IBA
